# TG(20:3(5Z,8Z,11Z)/20:2n6/18:2(9Z,12Z))

Organism: Homo sapiens
Source: Harmonizome dataset HMDB Metabolites of Enzymes
Set type: metabolite
Association: protein-metabolite associations by manual literature curation
Measurement: association by literature curation

Genes (34):
APOA1, APOA4, APOA5, APOB, APOC3, APOE, CD36, CEL, CES1, CETP, CPT1A, CPT1B, CPT2, DGAT1, DGAT2, LIPA, LIPC, LIPE, LIPF, LIPG, LPL, MGLL, MOGAT1, MOGAT2, MOGAT3,
MTTP, P4HB, PLB1, PNLIP, PNLIPRP1, PNLIPRP2, PNPLA3, PNPLA4, SLC27A1

Link: http://www.hmdb.ca/metabolites/HMDB51178
